# pseudocleavage exaggerated early emb

Organism: Caenorhabditis elegans
Source: WormBase phenotype annotations

Embryos have more pronounced pseudocleavage than normal.

Genes whose perturbation gives this phenotype (14):
- air-1 (Aurora kinase): (RNAi) WBPaper00005599
- cdc-25.1 (M-phase inducer phosphatase cdc-25.1): (RNAi) WBPaper00003402
- hmp-2 (Armadillo/beta-catenin-like repeat protein;Beta-catenin-like protein hmp-2): (RNAi) WBPaper00005599
- ify-1 (Securin-like protein): (RNAi) WBPaper00005599
- K06A5.2 (DUF389 domain membrane protein): (RNAi) WBPaper00003402
- K07C11.11 (ncRNA): (RNAi) WBPaper00005599
- mbk-2 (Dual specificity tyrosine-phosphorylation-regulated kinase mbk-2): (RNAi) WBPaper00005599
- mel-28 (Protein mel-28): (RNAi) WBPaper00005599
- par-5 (14-3-3 domain-containing protein;14-3-3-like protein 1): (allele) WBPaper00005079
- phac-1 (Phosphatase and actin regulator 2): (allele) WBPaper00036224
- rga-3 (Rho-GAP domain-containing protein): (RNAi) WBPaper00005599
- syf-1 (Pre-mRNA-splicing factor SYF1): (RNAi) WBPaper00005599
- taf-5 (Transcription initiation factor TFIID subunit 5): (RNAi) WBPaper00005599
- tbg-1 (Tubulin gamma chain): (RNAi) WBPaper00005599

Identifier: WBPhenotype:0001169
Parent terms: is a pseudocleavage defective early emb
